Organism: Homo sapiens
Source: Probes & Drugs

Targets (8):
- NPSR1 (neuropeptide S receptor 1): biochemical pActivity 5.2
- AMPC: biochemical pActivity 4.25
- ALDH1A1 (aldehyde dehydrogenase 1 family member A1): biochemical pActivity 4.45
- LMNA (lamin A/C): biochemical pActivity 4.45
- HTT (huntingtin): biochemical pActivity 4.45
- KDM4E (lysine demethylase 4E): biochemical pActivity 4.55
- HPGD (15-hydroxyprostaglandin dehydrogenase): biochemical pActivity 4.55
- POLB (DNA polymerase beta): biochemical pActivity 4.05

Compound: R-8507
